Gene set: Colon HTC-116 BTO:0001109 cytosol-1
Species: Homo sapiens
Database: Enrichr library ProteomicsDB 2020
Set type: proteins with high abundance in a cell line or tissue by mass spectrometry
Resource: https://www.proteomicsdb.org/

Genes (1731):
USP25, SUOX, TRMT2A, TRIM65, GCC2, KIF22, LENG9, ORC1, NUDT4, C1orf116, TNRC6B, PPP1R21, CPNE2, MICAL2, KIAA1143, LYRM7, ADSL, RNF40, LETM1, TONSL, TAF9B, DGKQ, UNK, DNLZ, FNBP1L,
SPINT2, ANO1, AXIN1, RC3H1, SORT1, ZMYM3, CC2D1B, ITSN1, SETD3, KIF23, RIN1, POLRMT, QTRT1, TMEM259, TNFRSF10B, MGAT1, TBCA, EIF3G, IMPA1, ASPH, BID, HOOK1, PAM, TCF25, CHTF8,
COG8, ARHGAP12, RTN4IP1, NFATC2IP, SH3BP5L, RNMT, URI1, RCHY1, TAF1C, MORF4L1, IL18, DHX40, TOR1A, SYNCRIP, BCAR1, EPB41L2, ANGEL2, HERPUD1, LCMT1, RAB11FIP1, TIAM1, ARG1, POLG2, ISY1, USP40,
USP13, RNF214, MTRR, GALNT6, DCUN1D3, RAD9A, KIF5B, ATG9A, RRM2B, UXS1, RBL1, POLR1H, RWDD1, PDE6D, TPPP, SPATS2, JADE1, ARHGAP10, ORC5, TRIM36, SEMA4B, MRPS14, RBMS2, TOPBP1, KIF3A,
SHROOM1, GIPC1, MOCS2, SPDL1, ATP2C1, SPATA20, GATB, POLR3G, C14orf119, CDCP1, TAB3, MMADHC, RDH13, NAA35, SUGT1, NEMF, RALBP1, ROCK1, CBL, RPS21, SYT1, EIF5B, HPS3, ATXN3, MID1,
LZIC, SNW1, PAPSS1, MEX3D, KIF3B, PHLDB1, ACOT11, USP4, UBE4A, MAD1L1, TBK1, MAPT, SMAP2, SMYD5, SOS2, WDR55, NOCT, NOPCHAP1, GCSH, ANKRD40, CLDND1, RPL18A, SAV1, GTF2E1, MTUS1,
RBM33, PHAX, DNAJB12, GEMIN8, ARHGAP26, FAM76B, FBXL17, NCS1, PABIR2, CBFB, SPINT1, PINX1, NUDT12, TJP1, SCAF8, NAB1, SIN3B, KIAA1191, EIF1AD, C1GALT1, PLXND1, NDUFAF3, PKP3, PPM1G, CDK9,
ESRP2, PCF11, TMED8, KATNAL1, PLK1, PGK2, ACP2, RPUSD2, YME1L1, TRIM47, NF2, KCTD3, WRNIP1, SPIN1, ALKBH2, WIPF2, GOPC, HJURP, PRR12, MPP7, NSD3, SACK1F, XRCC4, BRCA2, MGRN1,
KCMF1, VPS13A, SHTN1, TAOK2, CCS, PATL1, CHD1, CAV1, TUT7, MGAT5, SLC39A14, USP34, CUTC, ADAM9, GPHN, RAB2B, PUF60, HAUS8, KDM3B, PYGL, SNAP47, FARP2, PNPLA2, CNTNAP1, GMNN,
CCDC9, GCAT, DIS3L2, GCLM, CIT, ASCC1, SPAG1, PGS1, MASTL, WDR73, SASH1, C2orf69, C18orf32, HELZ, TSPAN3, RBM23, EHHADH, MDP1, GPAT3, CDC34, RXRB, RPL13, MTHFD1L, POLE, DDI2,
KIF13B, LDLR, SMAD3, PPIL4, SUPT7L, COX19, MYD88, SNTB2, DDA1, UBR3, PRKCZ, IRF2BP2, SLC35F2, UNC93B1, BLTP3A, SCNM1, JPH1, KIF18A, SERF2, HMG20B, COG4, RB1CC1, GOLGA4, AATF, USP38,
SYNJ2, PAAF1, UBR1, TLE3, JMJD1C, ABL1, CDCA3, BAG3, IRS2, TCHP, CCDC117, RAC3, PAK2, USP33, LIPE, ARF5, KRT13, AKAP9, BICD2, RNF20, ESPN, RNF169, ARHGAP39, PHF23, EGLN1,
TUBGCP6, NFAT5, FHIP1B, UNC13B, TP53BP2, INPP5A, IGF2BP2, SARDH, DTWD2, FMNL2, ZMIZ2, NDUFB5, METTL18, ENO2, CLASRP, STMN3, TPR, MCAM, GOLGA1, HABP2, PTP4A1, BIN3, FAM120B, METTL2B, CDK7,
DAB2IP, SVIP, KDSR, SERPINE2, PHF12, GAS6, MCEE, SASS6, DCTN1, RFC1, SCRN2, ELL, ATR, STIM2, RFC4, DOCK7, VCPIP1, POLK, ERF, SMYD4, RNF14, IARS2, PIH1D1, RELA, PDCL,
RRAS2, TRIP11, LTV1, MON2, SETD7, HAUS6, CDC42BPB, JADE3, GTF2A2, PRR11, SPECC1, COG5, IRF2BP1, KIF20B, RNF216, RAI14, KIFAP3, DSN1, HAUS1, CWC22, BCL10, PIGT, STRN, KRIT1, HIP1,
UNC119, SHCBP1, SETX, CRK, MACF1, CCNH, BLTP2, PTPRA, BCL9L, CEP97, UBE2E2, MPZL1, ACTR8, USP19, DPP7, SLC33A1, RALGPS2, BECN1, TMED10, OTUD6B, FLVCR1, TTC5, DIS3L, GOLM2, LSR,
TRIT1, GRPEL2, TES, ATP2B1, SDF4, PALM, LATS1, USP11, PALD1, KRR1, OSBP, POLR3B, CROCC, PSME4, RPL22L1, FOSL1, SH3RF1, TSC2, LLGL2, WLS, BACH1, FAAP100, ATG13, GALK2, RABGGTB,
RIPK2, DICER1, FIG4, PALS2, ERCC4, CUL4B, NOTCH2, TDRD3, TMEM131, ALKBH1, FAT1, ZNF277, ATRIP, POLR1G, MRPS28, POGK, MFF, USP32, SRP19, RBM22, CUX1, HLCS, RPUSD3, PCNT, RHOB,
PANK4, GNPTG, TCF7L2, COPE, MSTO1, POGLUT1, PLD2, PTPN3, OTUD7B, AKAP13, TRIM32, ZC3H8, MINK1, ANTXR1, PIK3CA, RAD51, GDA, HERC2, TBPL1, SLC20A1, PTPN2, SMC4, BRAP, VMA12, SRGAP1,
EIF4B, AMOTL2, GOLGA7, TRIOBP, TNFRSF12A, PNISR, DUS1L, TBCC, DSG1, ESPL1, MAP4K5, RAD54L2, DOCK6, MRPL48, MICALL1, STMN2, KANK2, WEE1, UGGT2, DMXL2, SAC3D1, KIFBP, DNAJC8, GSE1, ARHGAP5,
CAMSAP1, PAM16, NUDT3, ANAPC16, TRAPPC8, SH2D4A, DONSON, EXOG, TTF2, MYL6B, SIK3, DCAF10, PEX1, AJUBA, RNF126, ATP11A, AREG, SPAG9, VPS36, LRP8, RPAIN, SKIC8, KIF5C, KRTCAP3, CTSV,
CEACAM5, BRIP1, VPS41, SIKE1, NTAQ1, GLUL, TTC7B, TBC1D15, MRM1, UBAP1, PQBP1, NEIL2, NOA1, LSG1, STK11IP, RELL1, PAWR, UBE4B, PKN2, SNX25, CADM4, GPSM1, MOCS3, HIP1R, PHF10,
SCD5, PHF2, PKP4, POC5, CHD9, ALKBH7, SLC19A1, METAP2, MARCHF5, BIRC6, LYAR, GAK, TIMMDC1, TCP11L1, TMEM168, GEMIN2, KRT6B, BAG5, SEC14L2, SACK1D, NT5E, PAF1, GPBP1, ATG5, BAIAP2,
SRRM2, CHURC1, SMNDC1, AKAP10, TBC1D1, BCAS3, HPS6, CNOT3, INPP1, DPCD, STK32C, GAL, BAD, PTPN23, CRKL, RPL28, PTS, GINS1, MED12, SMG1, PANK3, RAPGEF6, IP6K1, SERGEF, ERLEC1,
PSMC3, LIMD1, CEP76, PHLDB2, DPH2, MARCHF7, AHDC1, QKI, ATE1, RANBP9, TACC2, TPX2, FBXO3, METTL15, MRPS22, PARP4, LPIN3, STAMBP, TDRD7, FERMT1, OSBPL11, SIRT6, DAPK3, LRRC8E, PTPMT1,
SOX9, PLCB3, PNKP, LIAS, PAPOLA, IMPACT, ALDH3A2, EPN2, MRPS26, SMG8, USP54, GTF2B, TBCB, UPRT, SEPTIN10, STAM2, PRR14L, KLHL11, PPP4R1, PXK, WDR37, FAF1, DOHH, IBTK, SREBF2,
CCNY, ANKRD27, AMDHD2, POLI, KHNYN, MRPL40, TTC19, FBXO9, STX10, UBXN4, MAN2B2, TK2, KHDRBS3, HIRIP3, SLC29A1, SLC39A10, URGCP, USP37, UQCRH, MYO10, LARP4B, PM20D2, PUM1, MALSU1, HASPIN,
CNOT7, POLR3C, STX8, B3GLCT, PSMC1, CEP170, ARHGEF16, ADAT1, PDAP1, CYP7B1, SPECC1L, C9orf40, SH2B1, BUB1B, NUMB, FZD7, EPS8L1, CDC7, XIAP, PPFIA3, VTI1B, ITGB8, LMTK2, VWA5B1, MYO1B,
MTIF2, TBC1D23, MAN1A1, LAMC1, EXOSC9, LYST, CEP78, CHEK2, CCND1, ZNF503, WDR81, EDRF1, TSEN34, SLC16A7, UEVLD, DUS2, HACL1, MANSC1, DBNDD1, ELP1, UBR5, NPTN, ABL2, MRPS35, KLC2,
ZNHIT6, FANCD2, HMMR, SCOC, CTSL, MLF2, ARHGAP27, TAF11, FOXRED1, COPZ1, GMPR, TTI1, PPIP5K2, ALKBH5, ATG16L1, SHKBP1, PDP1, SEL1L3, SFXN4, YRDC, CANT1, TRAPPC2L, FBXO38, PURB, TGS1,
VPS28, CLIP1, CCNYL1, ZNF451, ASB6, ANKRD52, PMPCA, METTL3, YEATS4, DDX55, SNAP29, BRAT1, FCF1, TNRC6A, UBAC2, CDC5L, SUFU, LAMB1, RAB23, CBFA2T2, TBCEL, KIF16B, SRSF6, SLU7, PPP4R2,
SNX14, OVCA2, TEX264, SH3BP5, ADAM15, GTF3C3, SPAG5, WNK2, TRIP10, C12orf57, HPSE, GTF3C2, RINT1, MORC2, CHCHD7, MET, LYRM2, SLC12A7, LARP6, SMG7, GORAB, KIF13A, MTOR, OXNAD1, ZC3H15,
PDF, ZCRB1, SYMPK, CPOX, BOLA3, MAP3K7, CDC37, LRRC42, NEURL4, SIRT2, DVL2, CEP55, SBDS, ECE1, STUB1, PITPNA, PABPC4, CALCOCO1, HEATR5A, PLEKHA1, DHX38, PHF21A, GUF1, PPIP5K1, TLK2,
NUFIP1, CAPN7, PSMD14, RDH10, USE1, PLXNB2, NSD2, ARAP2, ZFAND3, NDUFS3, IQSEC2, NAA16, GRIPAP1, DIAPH1, DDX28, PPME1, RBSN, RAPH1, EVPL, CLMN, DSG2, KIF4A, POFUT2, XRCC3, CCDC43,
CALCOCO2, ABLIM1, PTAR1, ZNF438, IGF1R, CETN3, MEX3C, CDIPT, PSD3, C1orf35, MGA, QSOX2, TIPIN, UBE2O, CACYBP, XPNPEP3, DNAJC2, KIF11, CAST, RPAP2, JMJD6, EML3, PSMC3IP, SECISBP2L, PEA15,
NANS, ZFYVE1, RBP7, TMEM134, KLC1, CAMSAP2, TTN, IFRD2, DIAPH2, RUFY3, POLR3E, TMEM131L, FIBP, CDC45, LUC7L, SLC7A1, LDLRAP1, EEA1, PARD3, CHMP4C, TMEM179B, CLSPN, LRWD1, VAPB, SH2D3A,
BBLN, CDC42BPG, ABCD3, CCDC134, TJAP1, LRRFIP1, MRPS18B, PAPOLG, PIGK, CEP250, CCNT1, MYCBP, GRB10, BICD1, FER, SLC16A3, EDC3, TNRC18, TRUB2, EZR, ZGPAT, ANXA3, NQO2, SAPCD2, FGFR1OP2,
CHKA, ZFAND5, TWSG1, ARID4B, DARS2, UPF1, MAP4K3, TXLNG, TRAPPC11, PFDN2, PHLDA2, ELOVL5, EIF2D, HAUS3, TRIM2, MFAP1, C1orf52, KLHL36, ALDH1B1, KEAP1, HOMER1, GCC1, USP8, COX15, SBNO1,
TRIM11, EGFL7, GTSF1, DIP2B, TDP1, CNTN1, HELB, PHKG2, RNF170, MYO9B, CTNNBIP1, STX2, SIRT1, THADA, MAP7D1, IQSEC1, PPP4R3B, MAPK13, FUBP3, TIMELESS, PDZD8, HMGXB4, BCR, DCTN5, BUB1,
GNAI1, CHM, CCDC88C, UNC119B, ANKRD10, VPS33A, ARHGAP32, FAM177A1, CDKN1A, FXR1, MAP7D3, GOLGA5, PANX1, GPAT4, TBC1D4, ERCC6L, HDDC2, EYA3, RPL17, INCENP, KLHDC4, KNSTRN, DCAF6, POLR1E, USF2,
MAPKAPK2, ZNF146, EIF2AK1, DDRGK1, ESRP1, PUS3, IWS1, CLPX, DNAAF2, RUFY1, FANCG, GLE1, NFKBIB, DYNC2LI1, KIFC1, TSR1, DNAJC3, ZZEF1, CFDP1, GFUS, NRBF2, ACSF3, AKT1S1, GTF2F1, CHAF1B,
DZIP3, ZBTB2, GOLPH3, ADAM17, MCM7, CDK12, RBMX2, AGTPBP1, POLD1, CAPRIN1, RNF10, VPS52, SETDB1, STK38L, YES1, DCBLD2, TAB2, OCIAD1, DLGAP5, AP1AR, GPRIN1, RAB12, NUDT2, LUC7L2, ASPM,
PEX14, TMF1, PFDN4, ALMS1, IGHMBP2, ZFAND6, ANKHD1, WDR70, SMC5, SIRT3, LARP4, VEZT, RAB4A, DNMT1, CPAP, CCDC124, RNF25, SH3BP4, SCYL2, UHRF1, FARP1, ASF1B, HEXIM1, LIN54, COLGALT1,
AMBRA1, DHX16, MTRF1, CDC26, GNL3L, CHMP7, KIAA1217, RAB18, TOR1B, RUVBL2, GAPVD1, HECTD1, FAAH, PSPC1, FOXO3, NUF2, UVSSA, PSMC2, ZMAT2, TTC3, DNAJC9, SUMF1, CASKIN2, THG1L, ZC3H7B,
SH3PXD2B, PTPRE, ST14, SLC4A2, ANKMY2, DAP3, YTHDF1, RAD18, CASZ1, NDEL1, SRSF11, SIRT7, PPP1R10, RPRD1B, IGSF3, CENATAC, RLIM, PI4KB, FAM3C, DCTN4, RPS4Y1, XRCC1, EXT2, EHBP1L1, ZFYVE16,
ZNF830, BLOC1S3, NDC80, CENPS, INTS10, LUZP1, NR2C2AP, SNIP1, STXBP6, PHACTR4, ASCC3, ZFYVE9, GRB7, EMC4, ARHGAP11A, BSDC1, NECAP1, CTBP2, GULP1, EXOC8, PPP3CC, DEPDC5, SURF1, SCLY, HSD17B8,
NFXL1, FYCO1, WWC1, FCHO2, ERC1, ATG3, RRP36, CCDC12, PSMB7, HDGFL2, MFN1, TNRC6C, ATXN2, TTC21B, PPP3R1, CWF19L2, TIMM10, GFER, RTF1, KIF15, TMEM184C, FOXRED2, UBA5, DLG5, LGMN,
BROX, TRIP4, PRKRIP1, RGL2, ATL2, ALS2, SLX9, SFR1, KDM4A, KPNA6, PTPN13, ZBED1, RFWD3, EIF4ENIF1, CCDC50, RUSC1, RUVBL1, PRMT3, DMXL1, ANLN, TRAPPC9, KIF1C, EPB41L4B, ISCA2, TACC3,
CCNB1, PRRC2B, GABPB1, HLTF, CASP8, ORC2, EPHX2, EVI5, GLOD4, LRRC58, MTMR10, KIF1B, CEP85, FNDC3B, CDR2L, PTOV1, TEX30, SNX6, TRNAU1AP, CTU1, MKLN1, TBC1D8B, GCFC2, PAK1, PPP1R2,
SIAE, ERLIN1, POLR1F, RBM4B, CSPP1, PDE12, CASP14, RBBP5, CKAP2, TECPR1, LZTS2, CHPF, UNC45A, TRMU, JAG1, PSMG4, UPF2, POLR2H, LARP7, UBXN2A, TSG101, PLA2G12A, NAA38, THAP4, SPIRE1,
PUSL1, ZWINT, SLC20A2, RALA, GSK3A, CHP1, GNAQ, MIF4GD, NUCB1, SYF2, DNAJC16, BCOR, GEMIN4, FBXW2, TMEM222, NOP16, COG3, RIPK1, ARHGAP29, DLG3, CSDE1, OCLN, LEO1, P4HTM, MICAL3,
OSBPL3, PIK3CB, STARD13, SNX13, PIAS2, TOR4A, MTCL2, MARCKSL1, ARAP3, MAEA, MRPL46, MAPK3, PFKFB2, ARGLU1, CTDP1, CABIN1, NENF, UACA, RAB2A, GUSB, OSBPL6, SPATS2L, TPM2, CA13, SLC39A6,
CDAN1, FIRRM, ARIH1, RRP9, HNRNPUL1, PEX6, CPD, KAZN, KLC3, HSP90AA5P, ZMYM1, ANKRD17, SENP6, ECT2, COASY, KTI12, ERICH1, TATDN3, DNAJC21, NLE1, EGFR, UBOX5, TTC17, CC2D1A, RABEP1,
NFX1, NDUFAF6, TOP3B, SHB, ARHGEF35, MCC, MARVELD2, ELK1, PUM2, ARFGEF2, P3H3, LENG1, IGBP1, DCAF7, TAF2, DIAPH3, DCAF11, LARS2, RPAP3, RPA3, OSBP2, SIK2, RPA1, MRGBP, LIG4,
MAST2, BOLA1, HEBP1, CDC42EP4, TMEM141, RBCK1, LCLAT1, OASL, MPP1, ATP6V1F, FRAS1, SLK, MBOAT2, CRIM1, MARK3, PEAK1, SNX30, BCL2L1, METTL16, RHEB, DSP, CPS1, TMEM161B, RAD54B, SCRN1,
FAF2, ACSL5, NFS1, APH1A, CHDH, DNAJB1, MAPK9, DNAJC7, PACSIN3, RAB21, KDM6A, SMARCAD1, KPNA2, STK25, EIF3L, NELFE, CHEK1, RECQL4, PPP2R5C, PTGR2, BPNT2, POLR2C, AHSA1, KIAA1671, MYO6,
TARS3, PJA2, ATRN, DNAJB5, SIGIRR, C11orf68, ACSS2, NHERF2, HABP4, PTPN11, TRIM72, POLR3F, DUSP11, GOLGB1, SMTN, RUFY2, HOOK2, DPH5, CTH, MLLT1, NMRAL1, OGFOD1, ITGAV, POLG, PPFIA1,
MLPH, TSPAN14, RICTOR, UPF3B, FRMD6, NSRP1, ZFP91, RACGAP1, TAX1BP1, INSR, ZNFX1, SMPD1, ZFC3H1, ZC2HC1A, MCAT, IRAK1, DHX34, ERGIC3, MED22, SLC7A6OS, NAB2, TENT4B, BARD1, TFB2M, ATP1A3,
ARHGAP18, WDHD1, RAPGEF2, RPS3A, TBX3, ARHGAP21, PRPF39, FAM50A, RPL10, MED13L, PCYT1A, TBC1D9B, SYVN1, RAD23A, CKS2, UBE3A, CNOT8, TRMT5, SPTY2D1, MOV10, EXO1, CHPF2, RAF1, WASH6P, STAM,
SLC39A7, TANC2, UBE2S, EPC1, DTWD1, GADD45GIP1, OFD1, UCKL1, DDX52, HS1BP3, EPHA2, MAPK8, MOSPD1, RAB6A, EZH2, PTPRK, CLN5, ERI1, MEPCE, TSNAX, TOLLIP, AGPAT3, RBM45, CCP110, UXT,
BCLAF1, TRIM56, THAP12, BRWD1, BAIAP2L1, MAP7, ZNF609, LARP1B, UBAP2L, SART3, COQ3, PRPF18, PHACTR2, CYB5R2, EIF3A, QSER1, TPCN1, SHROOM3, ME1, NUS1, DOCK1, ESF1, FLYWCH2, YBEY, RELB,
TICRR, ATXN7L3B, TSC22D2, UCHL3, MTFMT, DCAF16, GTPBP3, NME6, MTNAP1, CUL7, TIMM44, SMG9, ABCF1, AGAP3, EFR3A, KIRREL1, PTGFRN, TTC1, MTM1, NSL1, FBXO11, CDC42EP3, DOCK5, RANBP10, CCDC85C,
PNPLA6, SEC62, NUDC, AKAP11, PYURF, CEP192, AGO2, VAMP4, APBB2, PDHX, HEXIM2, MNX1, ITPKC, POLR1C, SENP8, PPP1R37, HAUS4, HSDL1, IFT81, AP4M1, GPC1, TSR3, NSMCE1, STAU1, COL6A6,
ZNF629, ROCK2, TNIP1, MED23, RARS2, PIP5K1A, HMG20A, NFIC, CTR9, SNX18, CCDC137, ATP6V0A1, TIMCC, WDR6, MTO1, MAN1B1, GAN, PPFIBP1, COL6A2, P3H1, ITPK1, CCT8, AUTS2, ALAS1, AGAP1,
SNRPB2, RBM6, CIC, PALM3, MTR, TP53BP1, ZDHHC20, KRT4, RRM2, PPP2R3A, UBFD1, CWC27, TAF9, PDSS2, HAX1, MMGT1, ATG7, DNAJA4, UBR2, XTBD1, CHMP6, OTUD4, RAB3B, SNCG, ERCC2,
FRA10AC1, FAM76A, CRBN, TXNL1, ENDOG, RMI1, DSCC1, RTKN, INPP5K, ELOVL7, MCMBP, BRD2, EXD2, PYROXD1, ZNHIT3, ABR, RPTOR, NAA20, FXR2, SDHAF2, DNMBP, SMYD2, MRPL43, ATN1, MAP2K4,
EIF4G3, SH3D19, IREB2, ECE2, DNAJB14, TRERF1, GPN1, CRYZL1, HSCB, PIKFYVE, FECH, FCER1G, EIF4H, TTC9C, ITSN2, SNAPIN, SGPL1, COPS2, MTHFS, SCRIB, RASAL2, POLR3D, SAP30BP, TSEN2, TSPYL3,
CLPB, SPAST, PACSIN1, ESCO2, C19orf25, CBX1, DPH1, PCNP, EEFSEC, PLXNA2, TWNK, ERGIC2, HID1, CTTNBP2NL, PKN1, KIF14, TRPT1, ARL6IP4, MIB1, PIK3R2, TWF1, IFT20, MAGI1, PTK7, BBX,
INTS9, AKAP12, IQGAP3, SPTBN4, MADD, RIOK1, RALGAPA1, CDC42BPA, USP12, GTF2IRD1, SFSWAP, TMCO4, SESN2, ITPRIP, HMGCR, REST, LSM14B, MRPS6, PTMS, RCE1, SCYL3, MPHOSPH6, PGM3, TIMM21, RAB11FIP5,
ZFP36L1, PITPNM1, PPP4C, SEZ6L2, ARFIP1, PTPRS
